Organism: Homo sapiens
Source: ScType database
Tissue: Heart

Expressed markers (15):
SLC9C1 CLRN1-AS1 QRFPR ESM1 CD300LG RP11-298O21.5 APLNR OPN5 AC019100.3 AC007743.1 MIR4454 PKD1L1 MADCAM1 C1QTNF9 TM4SF18

Cell type: Vascular endothelial cells, Heart
